ZNF777 (zinc finger protein 777)
Homo sapiens, ChEA3 tissue library, brain

Content: genes co-expressed with the factor in samples of this tissue

Co-expressed genes (300):
RPL28, SLC25A6, CFL1, HNRNPM, NOP53, GNB2, RPS17, SLC25A3, YBX1, RPSA, TKT, PPDPF, KHSRP, PTMS, MKNK2, IGDCC3, BTF3, RPL11, PRMT1, EIF5A, SZRD1, RPL36, RPL10A, SRM, RPS26,
CTB-63M22.1, RPL22, ADISSP, RPS4X, RPS16, PTBP1, RPL35, ATXN2L, TCF3, FSCN1, PABPN1, TTYH1, PCBP1, MARCKSL1, EEF2, RPL26, HNRNPUL1, ATF4, RPS2, RPL18, PCBP2, H1-10, LRFN3, RPLP2, FAU,
RPL37, PABPC1, RPL7A, RPS24, RABL6, RPL19, RPL13, RPL17, VCP, RPS20, RP11-24M17.5, AC010970.2, RPS7, RPL32, PRPF19, RP11-621K7.1, FAM110A, NACA, RPS21, HMGA1, SPINDOC, FASN, UBE2I, FUS, C1QBP,
LRP3, RALY, RPL24, APH1A, RANBP1, NELFB, SDF4, SMARCA4, MACROH2A2, RGMA, HCFC1, RPL6, MIDN, RPL38, FUZ, ZFAND3, CTDNEP1, SART1, WIZ, RPL13A, EHD1, RPL14, CSNK1G2, PHB2, RPS10,
OAZ1, CDC34, RP11-36C20.1, NR2F1, SF3A1, MLLT1, AC016739.2, RPL36AL, MZT2B, RPS28, MIF, PFN1, PPP1R14B, RPS29, SUGP1, RPS8, RPS12, RPL4, AC090498.1, UBA52, ATP5F1AP2, ILF3, RPL23AP42, MAPKAPK2, RPL6P25,
THOP1, AC018738.2, RPS23, B4GALT2, RPS19, RPS13, EIF4A1, RP11-290O12.1, SEPTIN9, RPL12, RCOR2, ALKBH7, PPP4C, ANP32B, RPL30, PSMD3, CLTA, METRN, RPL37A, RPL27, CNOT3, RPL10, SH3GL1, NCK2, HSF1,
SERF2, KDELR1, RPL17-C18orf32, NME2, RPS6, DDX54, MBD3, RPS9, LOC102724594, NACA4P, MTA1, MAZ, REPIN1, NUCLEOLIN, CDK16, AC006386.1, AC012005.1, FOXP4, DBN1, FBL, AC133141.1, IDH2, LRP5, LONP1, RP11-452G18.2,
FBRSL1, RPS15, COX5A, VARS1, AC107983.4, POLR2E, GNAI2, RPLP0P2, WDR18, RPS27, SMARCB1, RPL27A, LMNB2, ELAVL1, CTD-2287O16.1, EPN1, BRD2, RAD9A, RP11-864N7.2, PDAP1, UBE2D2, SCRIB, RPL13AP3, DTX4, BRSK2,
FBRS, RP11-314A20.1, SUPT5H, SNRPA, PSMD8, AURKAIP1, SF1, PPP1R12BP1, SF3A2, CHCHD1, ATP6V0C, CSNK1E, SMARCD1, U2AF2, AKT1, NECTIN1, RPS25, LRRC4B, RPL8, ABHD17A, SIGMAR1, NACA2, HNRNPAB, STAB1, H3-3A,
PODXL2, SF3B4, EIF3K, CTD-2248H3.1, PNKP, SAFB, SSBP4, HMGN1, YIPF2, NDUFAF8, ZNF90, MTA2, RPL31, NDUFC2-KCTD14, WASH6P, RPL35A, RACK1, RPLP1, RNF122, MXD4, RPL23, MSI1, CCND1, RPS7P4, TYMS,
MCRIP1, EWSR1, RNF126, SLC27A4, SRRM2, EIF4G1, CMTM3, SNRPB, AC012314.1, AC012314.2, AC012314.3, AC012314.4, AC012314.5, AC012314.6, NAP1L1P1, RPS4XP22, SCAMP4, RER1, TSPAN18, LPCAT1, NME4, FBXL19, EIF5AL1, SLC2A4RG, CTD-3214H19.4,
FAM171A2, SURF4, UBTF, GATC, IGF2BP1, DCAF15, HNRNPD, ACTN4, SERBP1, PCGF2, ZNF664, UBE2J2, HNRNPA3, STK40, LRRC75A, CNIH2, ARHGEF40, EIF3B, UQCRH, GANAB, RP11-302I18.1, COTL1, TTYH3, ZFP36L1, EFNB1
